establishment of Sertoli cell barrier
Canis lupus familiaris, Gene Ontology annotations

Establishment of a structure near the basement membrane in adjacent Sertoli cells of the seminiferous epithelium for maintaining spermatogenesis. The structure consists of tight junctions, basal ectoplasmic specializations, and desmosome-like junctions.

Identifier: GO:0097368
Synonyms: establishment of blood-testis barrier; establishment of BTB; establishment of SCB
Parent terms: is a Sertoli cell development
Aspect: biological process
Evidence codes: ISS sequence or structural similarity

Genes annotated directly (1):
- RAB13 (RAB13, member RAS oncogene family): involved in, ISS
